GO term: dolichol kinase activity
Species: Xenopus laevis
Database: Gene Ontology annotations
Description: Catalysis of the reaction: CTP + dolichol = CDP + dolichyl phosphate.
Identifier: GO:0004168
Parent terms: is a kinase activity; is a phosphotransferase activity, alcohol group as acceptor
Aspect: molecular function
Evidence codes: IEA electronic annotation

Genes annotated directly (1):
- dolk.S (dolichol kinase S homeolog): enables, IEA
